Organism: Mus musculus
Source: Alliance of Genome Resources disease annotations
Evidence codes: IEA electronic annotation

Associated genes (2):
- Fam177a (family with sequence similarity 177, member A): implicated via orthology, IEA based on FAM177A1 (Hsa)
- Fam177a2 (family with sequence similarity 177 member A2): implicated via orthology, IEA based on FAM177A1 (Hsa)

Disease: neurodevelopmental disorder with white matter abnormalities and gait disturbance
An autosomal recessive intellectual developmental disorder characterized by macrocephaly, global developmental delay, impaired intellectual development, seizures, behavioral abnormalities, hypotonia, and gait disturbance that has material basis in homozygous or compound heterozygous mutation in the FAM177A1 gene on chromosome 14q13.
Identifier: DOID:0070820
Synonyms: NEDWMG
Parent terms: is a autosomal recessive intellectual developmental disorder; is a Neurologic Gait Disorders; is a Nervous System Malformations
